Mastocytosis
Homo sapiens, Enrichr library Rare Diseases GeneRIF ARCHS4 Predictions

Set type: genes associated with a disease
Resource: https://www.ncbi.nlm.nih.gov/gene/about-generif

Genes (200):
ARHGEF2, ALOX5, NBEAL2, DOCK8, GMIP, NCF1C, NCF1B, TNFAIP2, IRF5, NINJ1, NADK, GPR84, CSF2RB, PTPRJ, GRN, NLRC5, TNIP1, CHST15, GBP2, KLF13, PSAP, HLA-E, IL10RA, MSN, PPP1R18,
LILRB1, DHX58, DOK3, SQOR, NFKBIE, SH3BP1, SAMSN1, PLCB2, IGF2R, NOD2, PLAUR, AP5B1, NCF2, TRIM25, CD53, FOSL2, IL17RA, PLEKHO1, RPS6KA1, PILRA, MX2, NCF4, TRAPPC10, EHBP1L1, PTAFR,
RAPGEF1, ARHGAP45, TNFRSF1B, GRK2, CEBPB, CDC42SE1, RIN3, ELF4, ADGRE5, PPM1M, IRF1, SBNO2, TYMP, MOB3C, ARHGAP27, CD4, TGFB1, AMPD3, ZNFX1, EHD1, SLC15A3, APOBR, CTSS, TNFRSF14, ITGAM,
TLR2, RELB, PFKFB3, PLEK, RAB35, ADCY7, AQP9, ICAM1, WAS, NCKAP1L, MAPKAPK2, GAK, PARVG, SECTM1, ITGAX, C5AR1, ACSL1, RASSF5, CHST11, SIRPA, SMAP2, MAN2B1, MYO1F, PTK2B, SIGLEC9,
ARRB2, VASP, HK3, NCF1, LILRB4, DENND3, IL4R, CORO1A, SPI1, ARHGAP4, TYK2, PTPN6, CCR1, HLA-A, SIPA1, PARP14, LILRB3, AOAH, DOCK2, TFEB, LILRB2, ISY1-RAB43, SLC43A2, N4BP1, GNAI2,
GPSM3, TLR4, LGALS9, ELL, LCP2, STK40, NFAM1, ADGRE2, RELT, THEMIS2, C3AR1, OSCAR, NFKB2, PTPRE, CD68, BCL3, OGFRL1, DENND5A, TLR8, NPL, LYN, ARHGAP31, FGR, TLN1, MYO1G,
ACTR3, LILRA6, RNF149, PLEKHO2, RHOG, LAPTM5, STAT6, UNC93B1, ADORA2A, LCP1, CYTH1, STXBP2, MYO9B, HCLS1, ARHGAP30, TAP1, PRKCD, STX11, VSIR, TCIRG1, LSP1, IFNGR2, EFHD2, PIK3AP1, TEP1,
FMNL1, ZC3H12A, WIPF1, MGAT1, CYTH4, MPEG1, CCR5, LITAF, CSK, EMILIN2, PIK3R5, ARAP1, OGFR, PIK3CD, ADAM8, TMEM127, TRAF1, CTSZ, MCL1, RNF19B, HCK, CYBB, NFKB1, VAV1, HELZ2
